PMC5298293-pone.0170470.s009.docx-0-TP53 Induced Genes TP53
Homo sapiens, Enrichr library Rummagene transcription factors

Study: PMC5298293
Set type: gene sets mined from supplementary tables of open-access papers
Resource: https://rummagene.com/

Genes (29):
RPS27L, CBLC, FGF2, KCNMA1, TNFRSF10B, NAV3, RRAD, PGPEP1, DTWD1, BBC3, TNFRSF10C, DENND2D, SHROOM3, CCNG2, PRODH, MDM2, COL4A1, PLK2, TNFRSF10D, ITGAM, TNFRSF10A, VWA8, ASTN2, XPC, PCNA,
BAX, CDKN1A, DDB2, GADD45A
